Organism: Escherichia coli K-12 MG1655
Source: iModulonDB, dataset modulome
Method: independent component analysis of an RNA expression compendium
Expression variance explained: 0.28%

Member genes:
- yaaX (b0005): DUF2502 domain-containing protein YaaX [Function unknown]
- mutT (b0099): 8-oxo-dGTP diphosphatase [Replication, recombination and repair]
- gluQ (b0144): glutamyl-Q tRNA(Asp) synthetase [Translation, ribosomal structure and biogenesis]
- proY (b0402): putative transporter ProY [Amino acid transport and metabolism]
- essD (b0554): DLP12 prophage; putative phage lysis protein [Function unknown]
- rnk (b0610): nucleoside diphosphate kinase regulator [Transcription]
- ybfP (b0689): lipoprotein YbfP
- ycaL (b0909): periplasmic protease YcaL [Post-translational modification, protein turnover,and chaperones]
- tusE (b0969): sulfur transfer protein TusE [Translation, ribosomal structure and biogenesis]
- yceK (b1050): DUF1375 domain-containing lipoprotein YceK [Function unknown]
- fumC (b1611): fumarase C [Energy production and conversion]
- ydiY (b1722): acid-inducible putative outer membrane protein YdiY [Cell wall/membrane/envelope biogenesis]
- ftp (b2214): FAD:protein FMN transferase [Coenzyme transport and metabolism]
- ligA (b2411): DNA ligase [Replication, recombination and repair]
- yfgJ (b2510): zinc ribbon domain-containing protein YfgJ [Function unknown]
- der (b2511): 50S ribosomal subunit stability factor [Translation, ribosomal structure and biogenesis]
- emrA (b2685): multidrug efflux pump membrane fusion protein EmrA [Defense mechanisms]
- recX (b2698): RecA inhibitor RecX [Function unknown]
- ygcW (b2774): putative deoxygluconate dehydrogenase [Lipid transport and metabolism]
- truC (b2791): tRNA pseudouridine(65) synthase [Translation, ribosomal structure and biogenesis]
- yqcC (b2792): DUF446 domain-containing protein YqcC [Function unknown]
- speB (b2937): agmatinase [Amino acid transport and metabolism]
- dnaG (b3066): DNA primase [Replication, recombination and repair]
- obgE (b3183): GTPase ObgE [Function unknown]
- yhbE (b3184): inner membrane protein YhbE [Amino acid transport and metabolism]
- gadW (b3515): DNA-binding transcriptional dual regulator GadW [Transcription]
- yjaA (b4011): stress response protein [Function unknown]
- yjeT (b4176): DUF2065 domain-containing protein YjeT [Function unknown]
- ypeB (b4546): PF12843 family protein YpeB [Function unknown]

iModulon: Nucleotide Stress iModulon
Function: DNA repair; stringent response signaling via ppGpp; ribosomal biogenesis and stability
Category: DNA Damage
